intellectual developmental disorder, X-linked 106
Homo sapiens, GenCC gene-disease validity submissions

Identifier: MONDO:0030907

Genes (1):
- OGT (O-linked N-acetylglucosamine (GlcNAc) transferase): moderate (x-linked, ClinGen) PMID:12150998 PMID:21295698; moderate (x-linked, Illumina) PMID:28302723 PMID:28584052; strong (x-linked, Labcorp Genetics (formerly Invitae)) PMID:26273451 PMID:28302723; strong (x-linked, G2P); 1 more
